Organism: Homo sapiens
Source: Enrichr library Rummagene transcription factors
Set type: gene sets mined from supplementary tables of open-access papers
Resource: https://rummagene.com/

Genes (19):
- USP39 (ubiquitin specific peptidase 39)
- KCMF1 (potassium channel modulatory factor 1)
- IMMT (inner membrane mitochondrial protein)
- EIF2AK3 (eukaryotic translation initiation factor 2 alpha kinase 3)
- ELMOD3 (ELMO domain containing 3)
- POLR1A (RNA polymerase I subunit A)
- VAMP5 (vesicle associated membrane protein 5)
- KDM3A (lysine demethylase 3A)
- MRPL35 (mitochondrial ribosomal protein L35)
- VAMP8 (vesicle associated membrane protein 8)
- CD8B2 (CD8B family member 2)
- CD8A (CD8 subunit alpha)
- CD8B (CD8 subunit beta)
- ATOH8 (atonal bHLH transcription factor 8)
- RPIA (ribose 5-phosphate isomerase A)
- TGOLN2 (trans-golgi network protein 2)
- MAT2A (methionine adenosyltransferase 2A)
- RNF103 (ring finger protein 103)
- ST3GAL5 (ST3 beta-galactoside alpha-2,3-sialyltransferase 5)

Gene list: PMC2742312-1479-7364-3-3-221-S3.PDF-54-KCMF1 KCMF1
Study: PMC2742312
